Organism: Homo sapiens
Source: miEAA, NPInter mature

microRNAs (1):
hsa-miR-1306-3p

microRNA set: NONHSAG025056
